Organism: Homo sapiens
Source: MSigDB 2026.2.Hs, BioCarta pathways

Members (16):
CUZD1, MAPK1, NFKBIA, TNF, PLCB1, PRKCB, MAPK3, MYC, HRAS, JUN, RAF1, RELA, NFKB1, PRKCA, FOS, MAP2K1

Gene list: BIOCARTA_CDMAC_PATHWAY
Cadmium induces DNA synthesis and proliferation in macrophages. Exposure to divalent cadmium ions (Cd2+) is a known cancer risk factor, but the molecular mechanisms responsible for the inappropriate induction of cellular proliferation by cadmium are still being figured out. One cellular model used to study this process is macrophages grown in culture. In cultured macrophages, cadmium acts both at the cell surface and in the cytoplasm to induce proliferation. At the cell surface, cadmium interacts with a pertussis-sensitive cell surface receptor, probably a Gi-coupled GPCR, to stimulate proliferation. Cadmium can enter cells through calcium ion channels and once in cells affects calcium release by the ER. In addition to changes in intracellular calcium, the proliferative effects of cadmium are mediated by the Ras/Map kinase pathway, and also NF-kB. Inhibition of phospholipase C, map kinases, or NF-kB with a variety of pharmacological inhibitors all blocked the activation of cellular proliferation by cadmium. Protein kinase C is also activated by cadmium, upstream of the Map kinase pathway. Changes in transcription induced by cadmium include induction of immediate early genes like fos, jun, and myc. In addition to inducing cellular proliferation, cadmium also is slightly genotoxic due to inhibition of DNA repair, activates stress genes, and inhibits the immune system. The immuno-modulatory effects observed with cadmium treatment may also involvement transcriptional disregulation, including the expression of cytokines such as IL-4, IL-10, and TNF-alpha. Although macrophages have been used for many studies, other cell types are also the target of cadmiums toxicity.
